histone H3K4me/H3K4me2/H3K4me3 demethylase activity
Caenorhabditis elegans, Gene Ontology annotations

Catalysis of the removal of a methyl group from a tri, a di or a monomethyl-lysine residue at position 4 of the histone H3 protein. This is a dioxygenase reaction that is dependent on Fe(II) and 2-oxoglutarate.

Identifier: GO:0034647
Synonyms: histone demethylase activity (H3-K4-me3 specific); histone demethylase activity (H3-trimethyl-K4 specific); histone H3-tri/di/monomethyl-lysine-4 demethylase activity
Parent terms: is a 2-oxoglutarate-dependent dioxygenase activity; is a histone H3K4 demethylase activity
Aspect: molecular function
Evidence codes: IBA biological aspect of ancestor; IDA direct assay; IEA electronic annotation; IMP mutant phenotype; ISS sequence or structural similarity

Genes annotated directly (2):
- rbr-2 (Lysine-specific demethylase rbr-2): enables, IDA PMID:17320161; IMP PMID:20555324; IEA; IBA
- jmjc-1 (Bifunctional lysine-specific demethylase and histidyl-hydroxylase NO66): enables, ISS
